# axial chorda mesoderm

Organism: Danio rerio
Source: Alliance of Genome Resources curated wild-type expression
Aspect: zebrafish anatomy

Notochord rudiment.

Genes expressed here (106):
- admp (anti-dorsalizing morphogenic protein): (Gastrula:75%-epiboly, RNA in situ) PMID:18948415; (Gastrula:75%-epiboly, RNA in situ) PMID:11784095; 2 more
- ankrd50l (ankyrin repeat domain 50-like): (Gastrula:Germ-ring, RNA in situ); (Gastrula:75%-epiboly, RNA in situ); 4 more
- apln (apelin): (Gastrula:90%-epiboly, RNA in situ) PMID:17336905
- arf5 (ADP-ribosylation factor 5): (Gastrula:Shield, RNA in situ); (Gastrula:75%-epiboly, RNA in situ); 4 more
- arl1 (ARF like GTPase 1): (Gastrula:50%-epiboly, RNA in situ); (Gastrula:Shield, RNA in situ); 4 more
- atf7a (activating transcription factor 7a): (Gastrula:75%-epiboly, RNA in situ) PMID:15906372
- bhik (bhikhari): (Gastrula:Bud, RNA in situ); (Gastrula:Shield, RNA in situ); 4 more
- btg2 (BTG anti-proliferation factor 2): (Gastrula:Shield, RNA in situ); (Gastrula:Germ-ring, RNA in situ); 4 more
- camk2n2b (calcium/calmodulin dependent protein kinase II inhibitor 2b): (Gastrula:Shield, RNA in situ); (Gastrula:Bud, RNA in situ); 4 more
- cdh1 (cadherin 1, type 1, E-cadherin (epithelial)): (Gastrula:90%-epiboly, RNA in situ) PMID:17965052
- cdx1b (caudal type homeobox 1 b): (Gastrula:75%-epiboly, RNA in situ) PMID:18234726
- chrd (chordin): (Gastrula:75%-epiboly, RNA in situ) PMID:9441687; (Gastrula:90%-epiboly, RNA in situ) PMID:16824737; 1 more
- cnn2 (calponin 2): (Gastrula:Bud, RNA in situ)
- cnn3a (calponin 3, acidic a): (Gastrula:90%-epiboly, RNA in situ); (Gastrula:Bud, RNA in situ); 4 more
- col15a1a (collagen, type XV, alpha 1a): (Gastrula:Germ-ring, RNA in situ); (Gastrula:90%-epiboly, RNA in situ); 4 more
- col27a1a (collagen, type XXVII, alpha 1a): (Gastrula:75%-epiboly, RNA in situ) PMID:20041163; (Gastrula:90%-epiboly, RNA in situ) PMID:20041163
- copb2 (coat protein complex I subunit beta 2): (Gastrula:75%-epiboly, RNA in situ); (Gastrula:Bud, RNA in situ); 4 more
- creb3l1 (cAMP responsive element binding protein 3 like 1): (Gastrula:Bud, RNA in situ)
- csrnp1b (cysteine and serine rich nuclear protein 1b): (Gastrula:Bud, RNA in situ) PMID:19544579
- csrp1a (cysteine and glycine rich protein 1a): (Gastrula:Shield, RNA in situ); (Gastrula:75%-epiboly, RNA in situ); 5 more
- ctslb (cathepsin Lb): (Gastrula:Bud, RNA in situ) PMID:19091770
- dact1 (dishevelled binding antagonist of beta catenin 1): (Gastrula:Germ-ring, RNA in situ); (Gastrula:75%-epiboly, RNA in situ); 4 more
- dact2 (dishevelled binding antagonist of beta catenin 2): (Gastrula:75%-epiboly, RNA in situ) PMID:39570288; (Gastrula:75%-epiboly, RNA in situ) PMID:15459392; 1 more
- dag1 (dystroglycan 1): (Gastrula:Bud, RNA in situ) PMID:18632251; (Gastrula:Bud, RNA in situ) PMID:12091319
- dkk1b (dickkopf WNT signaling pathway inhibitor 1b): (Gastrula:75%-epiboly, RNA in situ) PMID:11044603; (Gastrula:90%-epiboly, RNA in situ) PMID:11044603
- dmd (dystrophin): (Gastrula:Bud, RNA in situ); (Gastrula:75%-epiboly, RNA in situ); 4 more
- dnajb11 (DnaJ heat shock protein family (Hsp40) member B11): (Gastrula:Germ-ring, RNA in situ); (Gastrula:90%-epiboly, RNA in situ); 4 more
- dusp1 (dual specificity phosphatase 1): (Gastrula:90%-epiboly, RNA in situ); (Gastrula:Germ-ring, RNA in situ); 4 more
- eif4ebp3l (eukaryotic translation initiation factor 4E binding protein 3, like): (Gastrula:50%-epiboly, RNA in situ); (Gastrula:90%-epiboly, RNA in situ); 4 more
- elob (elongin B): (Gastrula:Germ-ring, RNA in situ); (Gastrula:75%-epiboly, RNA in situ); 4 more
- epha4a (eph receptor A4a): (Gastrula:Germ-ring, RNA in situ); (Gastrula:75%-epiboly, RNA in situ); 4 more
- erlec1 (endoplasmic reticulum lectin 1): (Gastrula:Bud, RNA in situ); (Gastrula:90%-epiboly, RNA in situ); 4 more
- fam3c (FAM3 metabolism regulating signaling molecule C): (Gastrula:Germ-ring, RNA in situ); (Gastrula:Bud, RNA in situ); 4 more
- fgf8a (fibroblast growth factor 8a): (Gastrula:75%-epiboly, RNA in situ) PMID:32345657
- foxa2 (forkhead box A2): (Gastrula:75%-epiboly, RNA in situ) PMID:10545242
- frzb (frizzled related protein): (Gastrula:90%-epiboly, RNA in situ); (Gastrula:75%-epiboly, RNA in situ); 4 more
- fstl1b (follistatin like 1b): (Gastrula:75%-epiboly, RNA in situ) PMID:16890217; (Gastrula:Bud, RNA in situ) PMID:16890217
- fzd2 (frizzled class receptor 2): (Gastrula:Bud, RNA in situ); (Gastrula:Shield, RNA in situ); 4 more
- gid8b (GID complex subunit 8 homolog b (S. cerevisiae)): (Gastrula:Bud, RNA in situ); (Gastrula:75%-epiboly, RNA in situ); 4 more
- gjc4b (gap junction protein gamma 4b): (Gastrula:Germ-ring, RNA in situ); (Gastrula:90%-epiboly, RNA in situ); 4 more
- gpc4 (glypican 4): (Gastrula:75%-epiboly, RNA in situ) PMID:16904099
- gpt2 (glutamic--pyruvic transaminase 2): (Gastrula:90%-epiboly, RNA in situ); (Gastrula:75%-epiboly, RNA in situ); 4 more
- gsc (goosecoid): (Gastrula:75%-epiboly, RNA in situ) PMID:15604098
- hjv (hemojuvelin BMP co-receptor): (Gastrula:90%-epiboly, RNA in situ) PMID:21113736; (Gastrula:Bud, RNA in situ)
- hm13 (histocompatibility (minor) 13): (Gastrula:90%-epiboly, RNA in situ); (Gastrula:50%-epiboly, RNA in situ); 4 more
- ier2a (immediate early response 2a): (Gastrula:90%-epiboly, RNA in situ) PMID:19164561
- il17rd (interleukin 17 receptor D): (Gastrula:75%-epiboly, RNA in situ); (Gastrula:Shield, RNA in situ); 4 more
- inka1a (inka box actin regulator 1a): (Gastrula:50%-epiboly, RNA in situ); (Gastrula:Shield, RNA in situ); 5 more
- itga6a (integrin subunit alpha 6a): (Gastrula:Germ-ring, RNA in situ); (Gastrula:90%-epiboly, RNA in situ); 4 more
- kirrel2 (kirre like nephrin family adhesion molecule 2): (Gastrula:90%-epiboly, RNA in situ) PMID:17529975
- lama5 (laminin subunit alpha 5): (Gastrula:Bud, RNA in situ) PMID:16321372
- large2 (LARGE xylosyl- and glucuronyltransferase 2): (Gastrula:90%-epiboly, RNA in situ) PMID:18632251
- lft1 (lefty1): (Gastrula:90%-epiboly, RNA in situ) PMID:29140249
- lysmd3 (LysM, putative peptidoglycan-binding, domain containing 3): (Gastrula:Shield, RNA in situ); (Gastrula:50%-epiboly, RNA in situ); 4 more
- mbtps1 (membrane-bound transcription factor peptidase, site 1): (Gastrula:Germ-ring, RNA in situ); (Gastrula:Bud, RNA in situ); 4 more
- mnx1 (motor neuron and pancreas homeobox 1): (Gastrula:90%-epiboly, RNA in situ) PMID:22426004
- mxi1 (max interactor 1, dimerization protein): (Gastrula:Shield, RNA in situ); (Gastrula:90%-epiboly, RNA in situ); 4 more
- ndr2 (nodal-related 2): (Gastrula:75%-epiboly, RNA in situ) PMID:16904099; (Gastrula:75%-epiboly, RNA in situ) PMID:15708563
- nfr (notochord formation related): (Gastrula:75%-epiboly, RNA in situ) PMID:19688271
- nhsl1b (NHS-like 1b): (Gastrula:75%-epiboly, RNA in situ) PMID:40021913
- noto (notochord homeobox): (Gastrula:75%-epiboly, RNA in situ) PMID:21172337; (Gastrula:75%-epiboly, RNA in situ) PMID:16890217; 2 more
- nudt9 (nudix (nucleoside diphosphate linked moiety X)-type motif 9): (Gastrula:90%-epiboly, RNA in situ); (Gastrula:Germ-ring, RNA in situ); 4 more
- pacsin2 (protein kinase C and casein kinase substrate in neurons 2): (Gastrula:75%-epiboly, RNA in situ); (Gastrula:90%-epiboly, RNA in situ); 4 more
- pak1 (p21 protein (Cdc42/Rac)-activated kinase 1): (Gastrula:75%-epiboly, RNA in situ); (Gastrula:Germ-ring, RNA in situ); 4 more
- pak2a (p21 protein (Cdc42/Rac)-activated kinase 2a): (Gastrula:Germ-ring, RNA in situ); (Gastrula:Bud, RNA in situ); 4 more
- perp (p53 apoptosis effector related to pmp22): (Gastrula:75%-epiboly, RNA in situ) PMID:15529176
- pld7 (phospholipase D family, member 7): (Gastrula:Bud, RNA in situ)
- prickle1b (prickle homolog 1b): (Gastrula:Germ-ring, RNA in situ); (Gastrula:50%-epiboly, RNA in situ); 4 more
- rab2a (RAB2A, member RAS oncogene family): (Gastrula:90%-epiboly, RNA in situ); (Gastrula:Germ-ring, RNA in situ); 4 more
- rab32a (RAB32a, member RAS oncogene family): (Gastrula:75%-epiboly, RNA in situ) PMID:26818140
- rchy1 (ring finger and CHY zinc finger domain containing 1): (Gastrula:Germ-ring, RNA in situ); (Gastrula:90%-epiboly, RNA in situ); 4 more
- rcn3 (reticulocalbin 3, EF-hand calcium binding domain): (Gastrula:50%-epiboly, RNA in situ); (Gastrula:90%-epiboly, RNA in situ); 4 more
- rgmd (RGM domain family, member D): (Gastrula:90%-epiboly, RNA in situ); (Gastrula:Shield, RNA in situ); 4 more
- rrbp1a (ribosome binding protein 1a): (Gastrula:90%-epiboly, RNA in situ); (Gastrula:75%-epiboly, RNA in situ); 4 more
- sall1a (spalt-like transcription factor 1a): (Gastrula:75%-epiboly, RNA in situ) PMID:12590351
- sb:cb166 (sb:cb166): (Gastrula:75%-epiboly, RNA in situ); (Gastrula:Germ-ring, RNA in situ); 4 more
- sb:cb461 (sb:cb461): (Gastrula:Shield, RNA in situ); (Gastrula:Germ-ring, RNA in situ); 4 more
- scube1 (signal peptide, CUB domain, EGF-like 1): (Gastrula:90%-epiboly, RNA in situ) PMID:22609552
- sec61a1b (SEC61 translocon subunit alpha 1b): (Gastrula:Shield, RNA in situ); (Gastrula:90%-epiboly, RNA in situ); 4 more
- septin9a (septin 9a): (Gastrula:Germ-ring, RNA in situ); (Gastrula:Shield, RNA in situ); 4 more
- serpinh1b (serpin peptidase inhibitor, clade H (heat shock protein 47), member 1b): (Gastrula:50%-epiboly, RNA in situ); (Gastrula:Shield, RNA in situ); 4 more
- sestd1 (SEC14 and spectrin domains 1): (Gastrula:Germ-ring, RNA in situ); (Gastrula:90%-epiboly, RNA in situ); 4 more
- sf3b2 (splicing factor 3b, subunit 2): (Gastrula:Bud, RNA in situ)
- shha (sonic hedgehog signaling molecule a): (Gastrula:75%-epiboly, RNA in situ) PMID:32345657; (Gastrula:75%-epiboly, RNA in situ) PMID:21172337; 4 more
- si:ch211-198j3.1 (si:ch211-198j3.1): (Gastrula:Bud, RNA in situ)
- si:dkey-112a7.4 (si:dkey-112a7.4): (Gastrula:Shield, RNA in situ); (Gastrula:75%-epiboly, RNA in situ); 4 more
- slc25a55a (solute carrier family 25 member 55a): (Gastrula:50%-epiboly, RNA in situ); (Gastrula:75%-epiboly, RNA in situ); 4 more
- smad1 (SMAD family member 1): (Gastrula:Bud, RNA in situ) PMID:10590480
- snai2 (snail family zinc finger 2): (Gastrula:Bud, RNA in situ)
- stox1 (storkhead box 1): (Gastrula:90%-epiboly, RNA in situ); (Gastrula:75%-epiboly, RNA in situ); 4 more
- stt3a (STT3 oligosaccharyltransferase complex catalytic subunit A): (Gastrula:Bud, RNA in situ); (Gastrula:90%-epiboly, RNA in situ); 4 more
- surf4l (surfeit 4, like): (Gastrula:Germ-ring, RNA in situ); (Gastrula:75%-epiboly, RNA in situ); 4 more
- syvn1 (synovial apoptosis inhibitor 1, synoviolin): (Gastrula:75%-epiboly, RNA in situ); (Gastrula:90%-epiboly, RNA in situ); 4 more
- tacc2 (transforming, acidic coiled-coil containing protein 2): (Gastrula:90%-epiboly, RNA in situ); (Gastrula:Germ-ring, RNA in situ); 4 more
- tbx2b (T-box transcription factor 2b): (Gastrula:Bud, RNA in situ) PMID:10331981
- tbxta (T-box transcription factor Ta): (Gastrula:90%-epiboly, RNA in situ) PMID:22285814; (Gastrula:90%-epiboly, RNA in situ) PMID:29140249; 51 more
- thumpd3 (THUMP domain containing 3): (Gastrula:75%-epiboly, RNA in situ); (Gastrula:Shield, RNA in situ); 4 more
- tob1a (transducer of ERBB2, 1a): (Gastrula:Bud, RNA in situ); (Gastrula:90%-epiboly, RNA in situ); 4 more
- tram1 (translocation associated membrane protein 1): (Gastrula:Shield, RNA in situ); (Gastrula:90%-epiboly, RNA in situ); 4 more
- trip11 (thyroid hormone receptor interactor 11): (Gastrula:Germ-ring, RNA in situ); (Gastrula:Bud, RNA in situ); 4 more
- twist2 (twist2): (Gastrula:90%-epiboly, RNA in situ); (Gastrula:Germ-ring, RNA in situ); 5 more
- xbp1 (X-box binding protein 1): (Gastrula:Bud, RNA in situ) PMID:11685580
- yap1 (Yes1 associated transcriptional regulator): (Gastrula:75%-epiboly, RNA in situ); (Gastrula:Shield, RNA in situ); 4 more
- zfand5a (zinc finger, AN1-type domain 5a): (Gastrula:Bud, RNA in situ)
- zfyve28 (zinc finger, FYVE domain containing 28): (Gastrula:Bud, RNA in situ)
- zgc:66433 (zgc:66433): (Gastrula:50%-epiboly, RNA in situ); (Gastrula:Germ-ring, RNA in situ); 4 more

Identifier: ZFA:0000091
Synonyms: chorda mesoderm; chordamesoderm; presumptive notochord
Parent terms: is a anatomical entity; is a presumptive structure; part of axial mesoderm
